Relations of Homo sapiens COL25A1 in MSigDB transcription factor motif sets, through Pathway Commons

COL25A1 has its expression controlled by CEBPB; GCM1; HNF4A; MAZ; MYC; ONECUT1; PAX4; POU2F1; POU3F2; POU6F1; SMAD4; STAT5A.